# positive regulation of inflammatory response

Organism: Danio rerio
Source: Gene Ontology annotations
Aspect: biological process
Evidence codes: IBA biological aspect of ancestor; IEA electronic annotation; ISS sequence or structural similarity; NAS non-traceable author statement

Any process that activates or increases the frequency, rate or extent of the inflammatory response.

Genes annotated directly (9):
- caspa (caspase a): involved in, NAS PMID:30150286; IBA
- caspb (caspase b): involved in, NAS PMID:30150286; IBA
- fem1a (fem-1 homolog a): involved in, ISS
- il16 (interleukin 16): involved in, IBA
- ninj1 (ninjurin 1): involved in, ISS
- nlrp1 (NLR family pyrin domain containing 1): involved in, NAS PMID:30150286
- pycard (PYD and CARD domain containing): involved in, NAS PMID:30150286
- si:dkey-92i15.4 (si:dkey-92i15.4): involved in, IBA
- ttc1 (tetratricopeptide repeat domain 1): involved in, IEA

Complexes and other annotated entities (2):
- NLRP1 inflammasome, variant 1: involved in, NAS PMID:30150286
- NLRP1 inflammasome, variant 2: involved in, NAS PMID:30150286

Further genes annotated to more specific terms (1):
zdhhc9

Identifier: GO:0050729
Synonyms: up regulation of inflammatory response; up-regulation of inflammatory response; upregulation of inflammatory response
Parent terms: is a positive regulation of defense response; is a positive regulation of response to external stimulus; is a regulation of inflammatory response
Regulates: positively regulates inflammatory response
Child terms with annotated genes: positive regulation of pyroptotic inflammatory response (1)
